Organism: Homo sapiens
Source: Gene Ontology annotations
Aspect: molecular function
Evidence codes: EXP inferred from experiment; IBA biological aspect of ancestor; IEA electronic annotation; TAS traceable author statement

Genes annotated directly (3):
- CH25H (cholesterol 25-hydroxylase): enables, IBA
- FAXDC2 (fatty acid hydroxylase domain containing 2): enables, IBA
- MSMO1: enables, EXP PMID:21285510; TAS PMID:8663358; TAS; IEA; 1 more

GO term: C-4 methylsterol oxidase activity
Catalysis of the reaction: 4,4-dimethyl-5alpha-cholest-7-en-3beta-ol + 6 Fe(II)-[cytochrome b5] + 5 H+ + 3 O2 = 4alpha-carboxy-4beta-methyl-5alpha-cholest-7-ene-3beta-ol + 6 Fe(III)-[cytochrome b5] + 4 H2O.
Identifier: GO:0000254
Synonyms: 4-methylsterol oxidase activity
Parent terms: is a oxidoreductase activity, acting on paired donors, with incorporation or reduction of molecular oxygen, another compound as one donor, and incorporation of one atom of oxygen
